Organism: Mus musculus
Source: Gene Ontology annotations
Aspect: biological process
Evidence codes: IEA electronic annotation; ISO sequence orthology

Genes annotated directly (4):
- Cbr1 (carbonyl reductase 1): involved in, ISO
- Cbr1b (carbonyl reductase 1B): involved in, ISO
- Cbr3 (carbonyl reductase 3): involved in, ISO; IEA
- Cyp4f15 (cytochrome P450, family 4, subfamily f, polypeptide 15): involved in, ISO

GO term: phylloquinone catabolic process
The chemical reactions and pathways resulting in the breakdown of phylloquinone, vitamin K1, a quinone-derived compound synthesized by green plants.
Identifier: GO:0042376
Synonyms: phylloquinone breakdown; phylloquinone catabolism; phylloquinone degradation; phytomenadione catabolic process; phytomenadione catabolism; phytonadione catabolic process
Parent terms: is a vitamin K catabolic process
